placenta necrosis
Mus musculus, Mouse Genome Informatics, Mammalian Phenotype annotations of single-gene genotypes

morphological changes resulting from pathological death of placenta tissue; usually due to irreversible damage

Identifier: MP:0013247
Synonyms: necrotic placenta; placental necrosis
Parent terms: is a abnormal placenta morphology
Child terms with annotated genes: placenta junctional zone necrosis (1)

Genes whose perturbation gives this phenotype (8):
- Cert1 (ceramide transporter 1): Cert1<tm1a(KOMP)Wtsi>/Cert1<tm1a(KOMP)Wtsi> PMID:29539633
- Cfap53 (cilia and flagella associated protein 53): Cfap53<em1(IMPC)Wtsi>/Cfap53<em1(IMPC)Wtsi> PMID:29539633
- Colgalt1 (collagen beta(1-O)galactosyltransferase 1): Colgalt1<tm1.1Gpt>/Colgalt1<tm1.1Gpt> PMID:31759980
- Fryl (FRY like transcription coactivator): Fryl<tm1b(KOMP)Wtsi>/Fryl<tm1b(KOMP)Wtsi> PMID:29539633
- Kifbp (kinesin family binding protein): Kifbp<tm1a(KOMP)Wtsi>/Kifbp<tm1a(KOMP)Wtsi> PMID:29539633
- Psph (phosphoserine phosphatase): Psph<tm1a(EUCOMM)Hmgu>/Psph<tm1a(EUCOMM)Hmgu> PMID:29539633
- Rpgrip1l (Rpgrip1-like): Rpgrip1l<tm1a(EUCOMM)Wtsi>/Rpgrip1l<tm1a(EUCOMM)Wtsi> PMID:29539633
- Traf2 (TNF receptor-associated factor 2): Traf2<tm1a(EUCOMM)Wtsi>/Traf2<tm1a(EUCOMM)Wtsi> PMID:29539633

Further genes annotated to more specific terms (1):
- Tex19.1 (testis expressed gene 19.1)
